Organism: Homo sapiens
Source: miEAA, miRPathDB Reactome mature

microRNAs (1):
hsa-miR-199a-5p

microRNA set: Chylomicron clearance
